Set: Succinyl-CoA
Species: Homo sapiens
Database: Harmonizome dataset MW Enzyme Metabolite Associations
Description: An omega-carboxyacyl-CoA having succinoyl as the S-acyl component. (Chemical Entities of Biological Interest Ontology, CHEBI_15380)
Link: https://www.kegg.jp/entry/C00091
Set type: metabolite
Association: protein-metabolite associations from low-throughput or high-throughput metabolomics studies
Measurement: association by data aggregation

Genes (10):
ALAS1 ALAS2 DLD DLST MMUT OGDH OXCT1 SUCLA2 SUCLG1 SUCLG2
